RNA import into nucleus
Gallus gallus, Gene Ontology annotations

The import of RNA from the cytoplasm to the nucleus.

Identifier: GO:0006404
Synonyms: RNA import into cell nucleus; RNA transport from cytoplasm to nucleus; RNA-nucleus import
Parent terms: is a RNA transport; is a import into nucleus
Child terms with annotated genes: snRNA import into nucleus (2)
Aspect: biological process
Evidence codes: IEA electronic annotation; ISS sequence or structural similarity

Genes annotated directly (2):
- SNUPN (snurportin 1): involved in, ISS; IEA
- TPR (translocated promoter region, nuclear basket protein): involved in, IEA

Further genes annotated to more specific terms (1):
RAN
